# GO0010757 negative regulation of plasminogen activation

Organism: Homo sapiens
Source: miEAA, miRWalk GO mature

microRNAs (24):
hsa-miR-204-5p, hsa-miR-20a-5p, hsa-miR-16-5p, hsa-let-7b-5p, hsa-miR-143-3p, hsa-miR-99a-5p, hsa-miR-1-3p, hsa-miR-18a-5p, hsa-miR-30c-5p, hsa-miR-301a-3p, hsa-miR-30e-3p, hsa-miR-17-5p, hsa-miR-138-5p, hsa-let-7a-5p, hsa-miR-145-5p, hsa-miR-124-3p, hsa-miR-19a-3p, hsa-let-7d-5p, hsa-miR-155-5p, hsa-miR-132-3p, hsa-miR-92a-3p, hsa-miR-98-5p, hsa-miR-30a-3p, hsa-miR-30a-5p
